# negative regulation of lipoprotein metabolic process

Organism: Mus musculus
Source: Gene Ontology annotations
Aspect: biological process
Evidence codes: IEA electronic annotation; ISO sequence orthology; ISS sequence or structural similarity

Any process that stops, prevents, or reduces the frequency, rate or extent of the chemical reactions and pathways involving lipoproteins, any conjugated, water-soluble protein in which the nonprotein group consists of a lipid or lipids.

Genes annotated directly (2):
- Itgav (integrin alpha V): involved in, ISS; IEA; ISO
- Itgb3 (integrin beta 3): involved in, IEA; ISO

Further genes annotated to more specific terms (2):
Hhatl, Apod

Identifier: GO:0050748
Synonyms: down regulation of lipoprotein metabolic process; down-regulation of lipoprotein metabolic process; downregulation of lipoprotein metabolic process; negative regulation of lipoprotein metabolism
Parent terms: is a regulation of lipoprotein metabolic process; is a negative regulation of protein metabolic process
Regulates: negatively regulates lipoprotein metabolic process
Child terms with annotated genes: negative regulation of lipoprotein oxidation (1); negative regulation of protein lipidation (1)
